Set: regulation of mesenchymal cell proliferation
Species: Homo sapiens
Database: Harmonizome dataset GO Biological Process Annotations 2015
Description: Any process that modulates the frequency, rate or extent of mesenchymal cell proliferation. A mesenchymal cell is a cell that normally gives rise to other cells that are organized as three-dimensional masses, rather than sheets. (Gene Ontology, GO_0010464)
Link: http://amigo.geneontology.org/amigo/term/GO:0010464
Set type: biological process

Genes (42):
- FGFR2 (fibroblast growth factor receptor 2)
- SHH (sonic hedgehog signaling molecule)
- STAT1 (signal transducer and activator of transcription 1)
- FOXF1 (forkhead box F1)
- TGFBR2 (transforming growth factor beta receptor 2)
- FGFR1 (fibroblast growth factor receptor 1)
- SOX9 (SRY-box transcription factor 9)
- WNT2 (Wnt family member 2)
- LRP5 (LDL receptor related protein 5)
- KDR (kinase insert domain receptor)
- CTNNB1 (catenin beta 1)
- IRS1 (insulin receptor substrate 1)
- CTNNBIP1 (catenin beta interacting protein 1)
- WNT5A (Wnt family member 5A)
- PDGFA (platelet derived growth factor subunit A)
- BMP4 (bone morphogenetic protein 4)
- MYC (MYC proto-oncogene, bHLH transcription factor)
- WNT11 (Wnt family member 11)
- BMPR1A (bone morphogenetic protein receptor type 1A)
- CHRD (chordin)
- PRRX1 (paired related homeobox 1)
- GAS1 (growth arrest specific 1)
- FBXW4 (F-box and WD repeat domain containing 4)
- IRS2 (insulin receptor substrate 2)
- IHH (Indian hedgehog signaling molecule)
- FGF9 (fibroblast growth factor 9)
- TBX18 (T-box transcription factor 18)
- SHOX2 (SHOX homeobox 2)
- PHF14 (PHD finger protein 14)
- VEGFA (vascular endothelial growth factor A)
- PRRX2 (paired related homeobox 2)
- MYCN (MYCN proto-oncogene, bHLH transcription factor)
- SIX1 (SIX homeobox 1)
- LRP6 (LDL receptor related protein 6)
- TP63 (tumor protein p63)
- TBX1 (T-box transcription factor 1)
- SMO (smoothened, frizzled class receptor)
- IFNG (interferon gamma)
- ARHGAP5 (Rho GTPase activating protein 5)
- NFIB (nuclear factor I B)
- ZEB1 (zinc finger E-box binding homeobox 1)
- FOXP2 (forkhead box P2)
